GO term: leukocyte adhesion to vascular endothelial cell
Species: Macaca mulatta
Database: Gene Ontology annotations
Description: The attachment of a leukocyte to vascular endothelial cell via adhesion molecules.
Identifier: GO:0061756
Parent terms: is a leukocyte cell-cell adhesion
Child terms with annotated genes: leukocyte tethering or rolling (17)
Aspect: biological process
Evidence codes: IEA electronic annotation

Genes annotated directly: involved in, IEA (4):
GPR35, ICAM1, ITGAM, ITGB2

Further genes annotated to more specific terms (17):
- ITGA4 (integrin subunit alpha 4)
- SELPLG (selectin P ligand)
- PODXL2 (podocalyxin like 2)
- ITGB1 (integrin subunit beta 1)
- SELL (selectin L)
- TNF (tumor necrosis factor)
- SELP (selectin P)
- GCNT1 (glucosaminyl (N-acetyl) transferase 1)
- SELE (selectin E)
- ITGB7 (integrin subunit beta 7)
- ROCK1 (Rho associated coiled-coil containing protein kinase 1)
- ADD2 (adducin 2)
- CX3CR1 (C-X3-C motif chemokine receptor 1)
- VCAM1 (vascular cell adhesion molecule 1)
- MADCAM1 (mucosal vascular addressin cell adhesion molecule 1)
- GOLPH3 (golgi phosphoprotein 3)
- JAM2 (junctional adhesion molecule 2)
